POU3F2 (Homo sapiens): relations recorded in MSigDB transcription factor motif sets

POU3F2 controls expression of AAK1; ABCB5; ABL1; ACSM3; ACTG2; ADAM11; ADCYAP1; ADD3; ADGRB3; ADGRL1; ADM; ADNP; ADPGK; AGTPBP1; AGTR2; AIFM1; ALDH1A2; ALKBH6; ANGPT1; ANKRD11; ANKS1B; ANLN; ANP32A; AOC2; AP1S2.
POU3F2 controls expression of ARF6; ARHGEF12; ASB11; ASCL4; ASIC2; ASPA; ASXL1; ASXL2; ATF7IP; ATOH1; ATP13A4; ATP6V0C; BAMBI; BARHL2; BAZ1A; BBX; BCL11A; BCL11B; BCL9; BCOR; BMI1; BMP5; BMPR2; BNC2; BRD8.
POU3F2 controls expression of BRS3; BST2; BTBD10; C11orf58; C12orf42; C1orf122; C5; C6orf136; C6orf62; CABLES1; CACFD1; CADM1; CADM2; CAMSAP2; CASC2; CBFB; CBL; CCDC107; CCDC80; CCIN; CCN1; CCND1; CDH10; CDH13; CDIN1.
POU3F2 controls expression of CDK11A; CDK11B; CDKL5; CFAP20; CHAT; CHCHD7; CHD2; CHD6; CHMP2A; CHN2; CHST7; CIB3; CLEC4A; CLOCK; CLRN1; CNBD1; CNN3; COL12A1; COL13A1; COL25A1; CPNE1; CPSF7; CREB5; CRYZL1; CS.
POU3F2 controls expression of CSF3; CSNK1G3; CSRNP3; CTNNA1; CTNNBIP1; CTNND2; CUX1; CXADR; CXCL2; CXXC5; CYP4B1; DCN; DCX; DGKG; DIABLO; DIXDC1; DLGAP4; DLX1; DMD; DNAH7; DNAH8; DNAI1; DPH2; DPYD; DRG1.
POU3F2 controls expression of DSG1; DUSP10; DUSP5; DUSP6; EAF1; EAF2; EDNRA; EHD4; EIF4A1; ELL; ELMO1; EMILIN3; ENAM; ENOX2; EPHA7; ERG; ERRFI1; ESRRA; ESRRG; ETV4; ETV5; EXTL2; EYA1; FAM219A; FAM50A.
POU3F2 controls expression of FAM53B; FBXO11; FBXW11; FERD3L; FEZF2; FGF10; FGF13; FGF14; FGF20; FGF7; FGFR2; FGFR3; FGFR4; FKRP; FLRT3; FOS; FOSL1; FOXG1; FOXP1; FOXP2; FRMD4A; FRMD5; FRMD6; GARRE1; GAS2.
POU3F2 controls expression of GBX2; GCM1; GDI1; GDNF; GIP; GLRA1; GLRA2; GNAO1; GNB3; GNGT1; GOLPH3L; GPC4; GPM6A; GPR21; GPR3; GPR85; GPX1; GSC; GSTCD; GSX1; GTPBP1; H2AC6; H2BC3; H2BC4; H3-3B.
POU3F2 controls expression of H3C3; HDAC9; HEPACAM; HIVEP1; HIVEP3; HOOK1; HOXA10; HOXA11; HOXA3; HOXA4; HOXB1; HOXB3; HOXB6; HOXB8; HOXB9; HOXC11; HOXC4; HOXC6; HOXD10; HOXD11; HOXD4; HOXD9; HPCAL4; HS3ST4; HS3ST5.
POU3F2 controls expression of HS6ST3; HSD3B7; HTR4; IGF2BP3; IL18RAP; IL1RAPL1; IL21; IMMT; IMPDH2; ING1; INPPL1; IP6K2; IQCB1; IQGAP3; IRAK1; IRX4; ISL1; ITGB3BP; ITK; ITPR3; ITSN1; KALRN; KCNK10; KCNK2; KCNMB2.
POU3F2 controls expression of KCNQ1DN; KCNT2; KCTD15; KIFAP3; KLF12; KLHL1; KRT23; KRT28; KRT76; KRT83; KRT85; KRTAP13-2; KRTAP6-1; KTN1; LAMA4; LCOR; LGI1; LHX6; LIN54; LINC00052; LINC00670; LIPG; LMNA; LMO3; LMO4.
POU3F2 controls expression of LOX; LRFN5; LRGUK; LRRTM3; LRTM1; LUC7L3; LYST; MAF; MAGED2; MAL2; MAP2; MAP2K5; MARCHF1; MBNL1; MBNL2; MDM1; MECOM; MEF2C; MGAT4C; MGLL; MIR17HG; MITF; MMP16; MOS; MSI2.
POU3F2 controls expression of MTF1; MTMR11; MTMR4; MTUS1; MUSK; MYADML; MYBPC1; MYF5; MYH2; MYO18A; MYO1B; MYO3B; MYT1; N6AMT1; NANOS1; NAT8L; NCAM2; NDST3; NDUFB8; NEIL3; NEK10; NEO1; NEUROG1; NEUROG2; NFAT5.
POU3F2 controls expression of NFATC4; NFIA; NFIX; NOG; NOL4L; NOVA1; NPAS2; NPTX2; NPVF; NR2E1; NRAS; NRP1; NRSN1; NRXN3; NSD1; NSF; NT5C1B; NTF3; NUDT3; NUFIP2; NXT2; OGDHL; OLFML2B; OR10A5; OR2W1.
POU3F2 controls expression of OSBPL7; OSER1; OTX2; PAK1IP1; PANK4; PATL1; PBX3; PCDH18; PCDH8; PCF11; PCNX4; PDE3B; PDGFA; PDGFC; PDZRN4; PGBD3; PHC2; PHF3; PHF6; PHLDA2; PHOX2B; PIK3C2A; PIK3CG; PIK3R1; PIM1.
POU3F2 controls expression of PKD2L2; PLAG1; PLCB2; PLCD4; PLEC; PNISR; PNMA1; POLR3B; POU1F1; POU2F1; PPM1B; PPM1L; PPOX; PPP1R16B; PPP1R1B; PPP2R2B; PPP4R3C; PRDM10; PRDX2; PRICKLE2; PRKAG1; PRPF19; PRRC2A; PRRX1; PSMA1.
POU3F2 controls expression of PTCH1; PTCHD4; PTEN; PTGR3; PTHLH; PTPRCAP; PTPRG; PTPRO; PURA; RAB3C; RAB6C; RAB8B; RANBP3L; RARB; RASGEF1B; RBPJ; RCAN1; REXO4; RGS6; RHEBL1; RHOD; RHOJ; RIT1; RP1; RPE.
POU3F2 controls expression of RPE65; RRAS; RREB1; SALL1; SALL3; SAMD11; SAT1; SATB1; SAYSD1; SCN2A; SCRN1; SCUBE3; SDHAF2; SEMA3A; SFRP2; SGK3; SHH; SIPA1; SIX1; SKIDA1; SLC18A3; SLC22A17; SLC24A3; SLC26A7; SLC6A15.
POU3F2 controls expression of SLC6A4; SLCO3A1; SLIT3; SLITRK1; SMARCA2; SMOC2; SNAP25; SNCAIP; SNTB2; SOBP; SOSTDC1; SOX3; SOX4; SP6; SPATA31H1; SPRY4; SPTB; SRSF7; ST8SIA3; STAC2; STEAP2; STMN2; STRN4; STX11; SULF1.
POU3F2 controls expression of SUPT16H; SYNGR1; SYNPR; SYT1; TAC3; TACC2; TAFAZZIN; TAPBP; TBC1D19; TBXAS1; TCF4; TDRD5; TEAD1; TEAD3; TEF; TENM1; TENT4B; TENT5D; TFAP2C; TFAP2D; TFB2M; TLCD5; TMEM179; TMTC2; TNNI1.
POU3F2 controls expression of TOB1; TOP1; TOP3B; TP63; TPH2; TREML2; TRIAP1; TSPAN13; TSPYL2; TSSK3; TUFT1; TWIST1; TXN; UBA1; UBB; UBL3; UNC13D; UNC80; USP32; UTP18; VAMP3; VAX1; VGF; VGLL1; VPS13B.
POU3F2 controls expression of VSIG1; WNT5A; XIAP; XYLT2; YRDC; ZBTB17; ZBTB9; ZEB2; ZIC4; ZMIZ1; ZNF385B; ZNF423; ZNF428; ZSCAN20; ZSCAN21.
POU3F2 has its expression controlled by ESRRA; FOXF2; FOXJ1; FOXO1; GFI1; HNF1A; MAX; MAZ; MYC; PAX2; PAX4; POU2F1; SP1; TCF3; TFAP2A; TFAP2C.